Pityriasis Rubra Pilaris
Homo sapiens, Harmonizome dataset DisGeNET Gene-Disease Associations

OMIM mapping confirmed by DO. [SN]. (Human Disease Ontology, DOID_9212)

Link: https://www.disgenet.org/browser/0/1/0/C0032027
Set type: disease
Association: gene-disease associations curated from genetic association studies
Measurement: genetic association by data aggregation from genome-wide association and other genetic association studies

Genes (31):
WNK1 ABCB6 TGFB1 GORASP1 CAT EGF IL6 IL23A GAD1 PIK3CD PRDX2 RELA PIK3CB IL17A APP CNTN3 HSPA4 IL37 VEGFA C4BPA IL22 MAPK3 CARD14 PIK3CA IL1B
IL36RN PIK3CG TNF CNMD SYT1 PRNP
